Organism: Homo sapiens
Source: Enrichr library Rummagene kinases
Set type: gene sets mined from supplementary tables of open-access papers
Resource: https://rummagene.com/

Genes (10):
IGF1, PDE3A, TCF4, RAMP1, NTN4, GABRA5, TSPAN1, GADD45A, FMO1, RBMS3

Set: PMC6308911-mmc1.xlsx-ChEA IR IGH NGH-Unnamed 46 INSR
Study: PMC6308911
